Organism: Homo sapiens
Source: miEAA, miRPathDB GO Biological process mature

microRNAs (7):
- hsa-miR-10b-5p
- hsa-miR-133b
- hsa-miR-27a-5p
- hsa-miR-34a-3p
- hsa-miR-378b
- hsa-miR-422a
- hsa-miR-625-3p

microRNA set: negative regulation of JNK cascade
